Organism: Homo sapiens
Source: miEAA, GO Annotations indirect mature

microRNAs (72):
- hsa-let-7f-2-3p
- hsa-miR-101-3p
- hsa-miR-1185-1-3p
- hsa-miR-1185-2-3p
- hsa-miR-1277-5p
- hsa-miR-128-3p
- hsa-miR-129-5p
- hsa-miR-144-3p
- hsa-miR-150-5p
- hsa-miR-203a-3p
- hsa-miR-2116-3p
- hsa-miR-216a-3p
- hsa-miR-218-5p
- hsa-miR-27a-3p
- hsa-miR-27b-3p
- hsa-miR-302a-3p
- hsa-miR-302b-3p
- hsa-miR-302c-3p
- hsa-miR-302d-3p
- hsa-miR-302e
- hsa-miR-3117-5p
- hsa-miR-323b-3p
- hsa-miR-329-3p
- hsa-miR-362-3p
- hsa-miR-3681-3p
- hsa-miR-3689d
- hsa-miR-372-3p
- hsa-miR-373-3p
- hsa-miR-377-5p
- hsa-miR-409-3p
- hsa-miR-4325
- hsa-miR-455-3p
- hsa-miR-4645-3p
- hsa-miR-4684-3p
- hsa-miR-4704-5p
- hsa-miR-4709-5p
- hsa-miR-4713-5p
- hsa-miR-510-3p
- hsa-miR-513a-5p
- hsa-miR-5189-3p
- hsa-miR-519a-3p
- hsa-miR-519b-3p
- hsa-miR-519c-3p
- hsa-miR-520a-3p
- hsa-miR-520b-3p
- hsa-miR-520c-3p
- hsa-miR-520d-3p
- hsa-miR-520e-3p
- hsa-miR-532-3p
- hsa-miR-548ac
- hsa-miR-548bb-3p
- hsa-miR-548d-3p
- hsa-miR-548h-3p
- hsa-miR-548z
- hsa-miR-5680
- hsa-miR-5692b
- hsa-miR-5692c
- hsa-miR-582-5p
- hsa-miR-6086
- hsa-miR-6499-3p
- hsa-miR-6516-5p
- hsa-miR-6749-3p
- hsa-miR-6793-3p
- hsa-miR-6807-5p
- hsa-miR-6818-3p
- hsa-miR-6851-5p
- hsa-miR-7703
- hsa-miR-7847-3p
- hsa-miR-8485
- hsa-miR-877-5p
- hsa-miR-93-5p
- hsa-miR-935

microRNA set: female gonad development (GO:0008585)
